MP_ABNORMAL_CARDIAC_MUSCLE_RELAXATION
Mus musculus, MSigDB 2026.2.Mm, Mammalian Phenotype Ontology

altered ability of the cardiac/heart muscle to lengthen following contractions, often measured by dP/dt min

Exact source: MP:0004084

Members (33):
- Atp2a2 (ATPase, Ca++ transporting, cardiac muscle, slow twitch 2)
- Csrp3 (cysteine and glycine-rich protein 3)
- Ddr2 (discoidin domain receptor family, member 2)
- Des (desmin)
- Dnm1l (dynamin 1-like)
- Dusp8 (dual specificity phosphatase 8)
- Fgf2 (fibroblast growth factor 2)
- Glrx3 (glutaredoxin 3)
- Gpld1 (glycosylphosphatidylinositol specific phospholipase D1)
- Hprt1 (hypoxanthine phosphoribosyltransferase 1)
- Hrc (histidine rich calcium binding protein)
- Idua (iduronidase, alpha-L)
- Itgb3 (integrin beta 3)
- Kcne4 (potassium voltage-gated channel, Isk-related subfamily, gene 4)
- Micu2 (mitochondrial calcium uptake 2)
- Mybpc3 (myosin binding protein C, cardiac)
- Myh6 (myosin, heavy polypeptide 6, cardiac muscle, alpha)
- Mypn (myopalladin)
- Ndufs6 (NADH:ubiquinone oxidoreductase core subunit S6)
- Nebl (nebulette)
- Nos1 (nitric oxide synthase 1, neuronal)
- Nos3 (nitric oxide synthase 3, endothelial cell)
- Pik3cg (phosphatidylinositol-4,5-bisphosphate 3-kinase catalytic subunit gamma)
- Pkn1 (protein kinase N1)
- Pln (phospholamban)
- Prkg1 (protein kinase, cGMP-dependent, type I)
- Slc8a1 (solute carrier family 8 (sodium/calcium exchanger), member 1)
- Smarcd3 (SWI/SNF related BAF chromatin remodeling complex subunit D3)
- Srl (sarcalumenin)
- Terc (telomerase RNA component)
- Timp3 (tissue inhibitor of metalloproteinase 3)
- Tnnc1 (troponin C, cardiac/slow skeletal)
- Vegfa (vascular endothelial growth factor A)
